Natural regulatory T cell_Blood_Human
Homo sapiens, Harmonizome dataset CellMarker Gene-Cell Type Associations

Natural regulatory T cell cell from Blood tissue from Human (CL_0000903) (CellMarker)

Set type: cell type
Association: gene-cell type associations by data aggregation
Measurement: association by data aggregation

Genes (11):
LGALS1, IL2RA, CTLA4, ITGB1, HLA-DPA1, FOXP3, CD74, LGALS3, HLA-DRB1, ANXA2, VIM
